# pelvic inflammatory disease

Organism: Xenopus tropicalis
Source: Alliance of Genome Resources disease annotations
Evidence codes: IEA electronic annotation

A female reproductive system disease that is characterized by an infection of the female reproductive organs.

Associated genes (5):
- ptx3 (pentraxin 3): marker via orthology, IEA based on PTX3 (Hsa)
- crp.1 (C-reactive protein, pentraxin-related, gene 1): marker via orthology, IEA based on CRP (Hsa)
- apcs.2 (amyloid P component, serum, gene 2): marker via orthology, IEA based on CRP (Hsa)
- crp.2 (C-reactive protein, pentraxin-related, gene 2): marker via orthology, IEA based on CRP (Hsa)
- apcs.3 (amyloid P component, serum gene 1): marker via orthology, IEA based on CRP (Hsa)

Further genes annotated to more specific terms (5):
casp3.2, casp6, casp7, casp9, cftr

Identifier: DOID:1003
Synonyms: adnexitis; inflammatory pelvic diseases; PID
Parent terms: is a bacterial infectious disease; is a Pelvic Infection; is a Adnexal Diseases
Child terms with annotated genes: endometritis (4); salpingitis (1)
